Organism: Drosophila melanogaster
Source: TFLink, small- and large-scale evidence

Targets (344):
zf30C, Mkk4, Dus3, Ing5, pre-mod(mdg4)-U, senju, CG12765-RA, CG6316, CG10373-RA, CG11151, CG7379, cact, Top1, IntS6, l(2)not2, CG14352, Tmem18, CG33116, CG30349, Shc, tzn, how, sp3, CHMP2B, CG8892,
CCT8, CG32022, CG1965, CBP, Ide, pre-mod(mdg4)-C, MRP, CG3698, CG7099, l(2)gd1, CG45101, Trmt6, Ugalt, wac, isoQC, Reps, Stt3A, CG11180, eIF6, dup, tank, Tnpo-SR, fray, CG9921, CG3009,
Gprk2, CG34126-RB, MED6, RpS27, px-RC, CG13018, moody, CIA30, Piezo, CG3552, brwl, CG6833, sds22, org-1, Ripalpha, Hr96, CG10098, Polr2H, CenG1A, CG8353, CG8360, Gorab, CG1275, fws, CG15390,
Ire1, Asator, larp, Ent2, RpL13, sol, Keap1, SRPK-RC, NFAT, CG6511, EMC6, CG1888, RpL17, REPTOR, NaCP60E, CG9356, GstE13, LPCAT, CG9147, Pih1D1, conv, CG17260, SuUR, Atg17, ire-1-RC,
CG13390, PAN3, MED30, Alg3, mRpS10, CG7737, Lon, Ufsp1, Pex13, Vha68-1, RpS21, CG1105, sti, Pex11, Fer2LCH, CG13921-RC, pre-mod(mdg4)-E, chif, CG1142, Cyp6u1, CG14762, prage, Elp5, CG11247, CG8320,
CG7849, ATPsynbeta, Xe7, pds5, CG42775-RA, Pi3K21B, CG31224, Gmd, fok, gw, elav, CG5131, Phyhd1, E(z), SRPK-RA, PolD2, dnc, SRPK-RB, Tcs5, CG31789, CG11076, Fbw5, P58IPK, Phf5a, CG3609,
Rtnl1, Gmppa, CG3437, CG13933, Trp1, CstF64, ush, Irbp18, gce-RA, lace, ORF1, Art3, elm, RpL23A, Fbxl4, pre-mod(mdg4)-AE, CG12316, Gapdh2, CG4707, CG8079, gish, Acbp1, Dref, unc-5, CG17294,
CG14688-RB, Rme-8, CG10383, CG42361-RA, RpL41, bves, CG11180-RA, tty, PIG-F, eIF3h, PTPMT1, Atf3, CG13921, MED27, CG3104, Oatp30B, CG12935, RhoBTB, RanGAP, pre-mod(mdg4)-X, for, gro, Chro, Z600, pre-mod(mdg4)-W,
Nup37, Helz, RpS20, CG10355, Alh, CG4496, Snapin, CG13016, CG8132, CG17271, CG42361, Reph, Naa80, Rev1, Spc25, JMJD6, mtSSB, CG12214-RB, SRPK, px, Hs2st, Sema1a, Drat, cm, Hrd3,
tral, peng, CG33792, Fkbp14, CG10338, GCS2beta, Trp1-RB, CG13501, CG15118, CG12194, pre-mod(mdg4)-AB, pre-mod(mdg4)-Y, Alh-RI, CG17129, TRAM, Karybeta3, Boot, alien, Sox14, Acsf2, mTor, CG1792, HmgD, Tina-1, HPS1,
CG10413, CG14710, CG5757, Sox102F, Dus2, Fer1HCH-RB, Atg18a, mRpL23, Ufc1, RpL7, gce, Sesn, HemK2, CG7071, RpS3A, Sry-delta, Lk6, Jwa, ERR, muskelin, cbt, mlt, Alhambra, CG15111, CG31998-RA,
fsd, Mad, CG42360, cu, CG8389, RluA-1, CG16971, MFS10, CG14762-RA, Ciao1, CG31998, DUBAI, Brf, PNPase, Msp300, pre-mod(mdg4)-V, pre-mod(mdg4)-AD, l(2)k09848, RapGAP1, Dsp1, CG30051-RC, Ssl1, CG1635, Dpp10, grsm,
CG17778, APP-BP1, CG14965, Hsp83, CG31638, Hex-A, HmgZ, ben, Mppe, mRpL41, Reg-5, Jupiter, numb, l(3)psg2, eIF2Bbeta, Fer1HCH, Oatp30B-RC, CG18549, Try29F, CG7841, Muted, fliI, RpLP0-like, BBIP1, mRpS23,
InR, dp22, pyx, par-6, CG34126, RpL34b, DIP2, CG8034, Rtnl1-RD, Fhos, CG8372, SLIRP2, 14-3-3zeta, Rme-8-RA, CG13390-RA, Ptpmeg2, ph-p, sloth2, SerRS

Transcription factor: tx (taxi)
